Progenitor cell, Kidney
Mus musculus, CellMarker 2.0

Cell Ontology: CL:0011026
Papers: Generation of Distal Renal Segments Involves a Unique Population of Aqp2 + Progenitor Cells. Journal of the American Society of Nephrology : JASN 2021 (PMID 34667084) | Single-Cell Chromatin and Gene-Regulatory Dynamics of Mouse Nephron Progenitors. Journal of the American Society of Nephrology : JASN 2022 (PMID 35383123)
Tissue: Kidney
Condition: normal

Marker genes (9):
- Cd24a (CD24a antigen): experiment (PMID 34667084)
- Cited1 (Cbp/p300-interacting transactivator with Glu/Asp-rich carboxy-terminal domain 1): experiment (PMID 35383123)
- Crym (crystallin, mu): experiment (PMID 35383123)
- Eya1 (EYA transcriptional coactivator and phosphatase 1): experiment (PMID 35383123)
- Osr1 (odd-skipped related transcription factor 1): experiment (PMID 35383123)
- Pax2 (paired box 2): experiment (PMID 34667084)
- Prom1 (prominin 1): reported as CD133; experiment (PMID 34667084)
- Six2 (sine oculis-related homeobox 2): experiment (PMID 35383123)
- Wt1 (WT1 transcription factor): experiment (PMID 35383123)
